Organism: Macaca mulatta
Source: Gene Ontology annotations
Aspect: biological process
Evidence codes: IBA biological aspect of ancestor; IEA electronic annotation

Genes annotated directly (1):
- SETMAR (SET domain and mariner transposase fusion gene): involved in, IBA; IEA

Genes annotated directly: involved in, IEA (27):
- A0A5F7ZX02
- GIN1 (gypsy retrotransposon integrase 1)
- A0A5F7ZWL7
- A0A5F8AFW1
- A0A5F8ALF4
- A0A5F7ZBV9
- A0A5F8A103
- A0A5F8AGV2
- THAP9 (THAP domain containing 9)
- A0A5F7Z8Z3
- A0A5F8ACK1
- A0A5F8A0F8
- A0A5F7ZKA1
- A0A5F8ARJ5
- A0A5F7ZY91
- A0A5F7ZZ89
- A0A5F7ZDG8
- SCAND3 (SCAN domain containing 3)
- A0A5F7ZPG5
- A0A5F8AGL5
- A0A5F7Z7S6
- A0A5F8AR17
- A0A5F7ZZ33
- A0A5F8ALL2
- A0A5F8A5A2
- A0A5F7ZV64
- NYNRIN (NYN domain and retroviral integrase containing)

GO term: DNA integration
The process in which a DNA segment is incorporated into another, usually larger, DNA molecule such as a chromosome.
Identifier: GO:0015074
Parent terms: is a DNA metabolic process
